Organism: Caenorhabditis elegans
Source: Gene Ontology annotations
Aspect: molecular function
Evidence codes: IBA biological aspect of ancestor; IDA direct assay; IEA electronic annotation; ISS sequence or structural similarity

Genes annotated directly (21):
- pxf-1: enables, IDA PMID:10608844; IDA PMID:15525675; IEA; IBA
- tsfm-1 (Elongation factor Ts, mitochondrial): enables, IDA PMID:12490713
- eif-2Balpha (Translation initiation factor eIF2B subunit alpha): contributes to, IBA | enables, ISS PMID:27023709
- ric-8 (Chaperone ric-8;Synembryn;Synembryn-A): enables, IDA (has input goa-1) PMID:15479638; IBA
- sam-4 (BLOC-1-related complex subunit 5): enables, IDA (has input arl-8) PMID:28823680
- gbas-1 (G-protein alpha subunit activating protein gbas-1): enables, IDA PMID:26659249
- denn-4 (DENN domain type RAB GEF): enables, IBA; IEA
- unc-89 (Muscle M-line assembly protein unc-89): enables, IDA (has input rho-1) PMID:18801371; IEA
- efa-6: enables, IEA; ISS; IBA
- ect-2 (Protein ECT2): enables, IDA PMID:26252513; IEA; IBA
- rei-1: enables, IDA (has input rab-11.1) PMID:26506309; IBA
- eif-2Bdelta (Translation initiation factor eIF2B subunit delta): enables, ISS PMID:18728216
- smgl-1 (Neuroblastoma-amplified sequence): enables, IDA (has input rab-8) PMID:35604368
- R06F6.8: contributes to, IBA | enables, ISS
- sos-1 (Son of sevenless homolog): enables, IEA; IBA; ISS PMID:10880441
- rme-6 (Receptor-mediated endocytosis protein 6): enables, IEA; ISS; IBA
- lmtr-2 (Ragulator complex protein LAMTOR2 homolog): contributes to, ISS | enables, IEA
- rgef-1 (Ras guanyl-releasing protein 3): enables, IDA PMID:21482356; IEA; IBA
- alfa-1 (ALS/FTD Associated gene homolog): contributes to, IBA | enables, IEA
- tiam-1 (DH domain-containing protein): enables, IDA PMID:22570618; IEA
- eif-2Bgamma (Translation initiation factor eIF2B subunit gamma): enables, IBA; ISS PMID:27023709

Genes annotated directly: enables, IBA (9):
- mtm-5 (Myotubularin-related protein 5)
- eef-1B.1 (putative elongation factor 1-beta/1-delta 1)
- aex-3 (MAP kinase-activating death domain protein)
- frm-3 (FYVE, RhoGEF and PH domain-containing protein 6;Moesin/ezrin/radixin homolog 1)
- sec-61.B (Protein transport protein Sec61 subunit beta)
- W09G3.7 (Williams-Beuren syndrome chromosomal region 16 protein;uncharacterized protein)
- mon-2 (Monensin-resistant homolog 2)
- eef-1B.2 (putative elongation factor 1-beta/1-delta 2)
- rei-2

Genes annotated directly: enables, IEA; IBA (30):
agef-1, rhgf-2, prhg-1, eif-2Bepsilon, rhgf-1, cgef-1, uig-1, gbf-1, rabi-1, ZK970.8, F53H1.3, Y34B4A.4, rabx-5, osg-1, lst-6, F46H5.4, rin-1, exc-5, rhgf-3, vav-1, dock-11, ephx-1, grp-1, R05G6.10, tag-52,
dnbp-1, pix-1, rgl-1, epac-1, tag-77

Genes annotated directly: enables, IEA (5):
- bris-1 (SEC7 domain-containing protein)
- plc-1 (1-phosphatidylinositol 4,5-bisphosphate phosphodiesterase epsilon-1;Phosphoinositide phospholipase C)
- rme-4 (UDENN domain-containing protein)
- sec-12 (WD_REPEATS_REGION domain-containing protein)
- Y106G6G.2 (SEC7 domain-containing protein)

Genes annotated directly: contributes to, IBA (10):
M01F1.9, trpp-3, sand-1, trpp-10, trpp-4, trpp-1, trpp-9, ccz-1, lmtr-5, eif-2Bbeta

Complexes and other annotated entities (1):
- Sand-1-ccz-1 complex: enables, IDA PMID:20434987

GO term: guanyl-nucleotide exchange factor activity
Stimulates the exchange of GDP to GTP on a signaling GTPase, changing its conformation to its active form. Guanine nucleotide exchange factors (GEFs) act by stimulating the release of guanosine diphosphate (GDP) to allow binding of guanosine triphosphate (GTP), which is more abundant in the cell under normal cellular physiological conditions.
Identifier: GO:0005085
Synonyms: GDP-dissociation stimulator activity; GDS; GEF; guanyl-nucleotide release factor activity; guanyl-nucleotide releasing factor; Rho guanine nucleotide exchange factor
Parent terms: is a GTPase regulator activity
